ERCC3
Homo sapiens, miEAA, miRTarBase mature

microRNAs (3):
hsa-miR-192-5p hsa-miR-215-5p hsa-miR-186-5p
